Gene list: 18160667-TableS2
Species: Homo sapiens
Database: Enrichr library GeneSigDB
Study: PMID:18160667
Set type: gene signatures transcribed from tables of published papers
Resource: https://pubmed.ncbi.nlm.nih.gov/22110038/

Genes (37):
- AIF1 (allograft inflammatory factor 1)
- ANGPT1 (angiopoietin 1)
- ARHGAP22 (Rho GTPase activating protein 22)
- C3AR1 (complement C3a receptor 1)
- CCR7 (C-C motif chemokine receptor 7)
- CD3D (CD3 delta subunit of T-cell receptor complex)
- CTA-246H3.7
- CTSE (cathepsin E)
- CXCR4 (C-X-C motif chemokine receptor 4)
- DHPS (deoxyhypusine synthase)
- GPR171 (G protein-coupled receptor 171)
- GZMA (granzyme A)
- GZMH (granzyme H)
- HCK (HCK proto-oncogene, Src family tyrosine kinase)
- HLA-DRA (major histocompatibility complex, class II, DR alpha)
- HSPA7 (heat shock protein family A (Hsp70) member 7 (pseudogene))
- ICOS (inducible T cell costimulator)
- IGHA1 (immunoglobulin heavy constant alpha 1)
- IGKC (immunoglobulin kappa constant)
- IGLC3 (immunoglobulin lambda constant 3 (Kern-Oz+ marker))
- ISG20 (interferon stimulated exonuclease gene 20)
- LTB (lymphotoxin beta)
- MAP7 (microtubule associated protein 7)
- MEIS1 (Meis homeobox 1)
- PDE4DIP (phosphodiesterase 4D interacting protein)
- PPM1F (protein phosphatase, Mg2+/Mn2+ dependent 1F)
- PRDX2 (peroxiredoxin 2)
- PTPN6 (protein tyrosine phosphatase non-receptor type 6)
- PYGL (glycogen phosphorylase L)
- RASGRP1 (RAS guanyl releasing protein 1)
- RGS1 (regulator of G protein signaling 1)
- RTN1 (reticulon 1)
- STAB1 (stabilin 1)
- TBXAS1 (thromboxane A synthase 1)
- TNFRSF17 (TNF receptor superfamily member 17)
- TNFSF13 (TNF superfamily member 13)
- TRAT1 (T cell receptor associated transmembrane adaptor 1)
